Organism: Homo sapiens
Source: Enrichr library miRTarBase 2017
Set type: experimentally supported targets of a microRNA
Resource: http://mirtarbase.mbc.nctu.edu.tw/

Genes (9):
- SFT2D2 (SFT2 domain containing 2)
- ARIH2OS (ARIH2 opposite strand lncRNA)
- ARL6IP4 (ARF like GTPase 6 interacting protein 4)
- E2F7 (E2F transcription factor 7)
- UBBP4 (ubiquitin B pseudogene 4)
- WDR33 (WD repeat domain 33)
- NBPF3 (NBPF member 3)
- AP3B1 (adaptor related protein complex 3 subunit beta 1)
- PLEKHG5 (pleckstrin homology and RhoGEF domain containing G5)

Gene list: hsa-miR-4431
